mmu-miR-6950-3p
Mus musculus, DIANA-TarBase v9

Targets supported by HITS-CLIP (5):
- Armcx4 (armadillo repeat containing, X-linked 4)
- Atp5f1a (ATP synthase F1 subunit alpha)
- Chd7 (chromodomain helicase DNA binding protein 7)
- Slc1a5 (solute carrier family 1 (neutral amino acid transporter), member 5)
- Srrm2 (serine/arginine repetitive matrix 2)
